Organism: Caenorhabditis elegans
Source: WormEnrichr library Coexpression Predicted GO Cellular Component 2018
Set type: genes predicted for the term from their co-expression with genes already linked to it

Genes (51):
- acl-11 (Phospholipid/glycerol acyltransferase domain-containing protein)
- agef-1 (SEC7 domain-containing protein)
- agxt-1 (Alanine--glyoxylate aminotransferase)
- alkb-1 (Fe2OG dioxygenase domain-containing protein)
- C09B9.85 (Bestrophin homolog)
- catp-6 (Cation-transporting ATPase 13A3;Cation-transporting P-type ATPase N-terminal domain-containing protein;putative cation-transporting ATPase catp-6)
- copa-1 (Coatomer subunit alpha)
- copd-1 (putative coatomer subunit delta)
- dap-3 (Small ribosomal subunit protein mS29)
- dhod-1 (Dihydroorotate dehydrogenase (quinone), mitochondrial)
- dpy-19 (C-mannosyltransferase dpy-19)
- dtmk-1 (Thymidylate kinase)
- eat-3 (Dynamin-like GTPase OPA1, mitochondrial)
- F11E6.8 (Protein kinase domain-containing protein;Serine-threonine/tyrosine-protein kinase catalytic domain-containing protein)
- F20D6.11 (Rieske domain-containing protein)
- F30F8.9 (Letm1 RBD domain-containing protein)
- F46B6.6 (Tr-type G domain-containing protein)
- F46F11.1 (Inositol hexakisphosphate and diphosphoinositol-pentakisphosphate kinase)
- fbxl-3 (Putative RNA-binding protein EEED8.10)
- fce-1 (CAAX prenyl protease 1 homolog)
- gcy-12 (Receptor-type guanylate cyclase gcy-12)
- glo-4 (X-linked retinitis pigmentosa GTPase regulator homolog)
- golg-5 (Golgin-84)
- gop-1 (Protein CLEC16A homolog)
- hmgr-1 (3-hydroxy-3-methylglutaryl coenzyme A reductase)
- hyl-1 (Ceramide synthase hyl-1;TLC domain-containing protein)
- K02G10.5 (Solute carrier organic anion transporter family member)
- kgb-1 (GLH-binding kinase 1)
- klc-2 (Kinesin light chain)
- lars-2 (leucine--tRNA ligase)
- lgc-27 (Neurotransmitter-gated ion-channel ligand-binding domain-containing protein)
- madf-5 (Alcohol dehydrogenase transcription factor myb/sant-like protein)
- mapk-15 (Mitogen-activated protein kinase 15)
- mig-23 (Nucleoside-diphosphatase mig-23)
- mrps-15 (Small ribosomal subunit protein uS15m)
- mtm-1 (Phosphatidylinositol-3,5-bisphosphate 3-phosphatase mtm-1)
- nsf-1 (Vesicle-fusing ATPase)
- ntp-1 (Nucleoside-triphosphatase ntp-1)
- phka-1 (Phosphorylase b kinase regulatory subunit;putative phosphorylase b kinase regulatory subunit alpha)
- pmk-3 (Mitogen-activated protein kinase pmk-3;mitogen-activated protein kinase)
- pst-1 (Adenosine 3'-phospho 5'-phosphosulfate transporter 1)
- pst-2 (Adenosine 3'-phospho 5'-phosphosulfate transporter 2)
- snx-27 (Sorting nexin-27)
- sphk-1 (Sphingosine kinase 1)
- srf-3 (UDP-galactose/UDP-N-acetylglucosamine transporter srf-3)
- tpst-1 (Protein-tyrosine sulfotransferase A)
- trpp-8 (Trafficking protein particle complex subunit 8)
- ugtp-1 (UDP-galactose translocator 1)
- uso-1 (Uso1_p115_head domain-containing protein)
- vars-1 (valine--tRNA ligase)
- Y54E10A.11 (E3 ubiquitin-protein ligase listerin)

Set: Golgi membrane (GO:0000139)
